Organism: Saccharomyces cerevisiae S288C
Source: Alliance of Genome Resources disease annotations
Evidence codes: IEA electronic annotation

Associated genes (1):
- SET1 (histone methyltransferase SET1): implicated via orthology, IEA based on SETD1A (Hsa), Set1 (Dme)

Disease: neurodevelopmental disorder with speech impairment and dysmorphic facies
A autosomal dominant intellectual developmental disorder characterized by developmental delay associated with mild to moderately impaired intellectual development or learning difficulties, behavioral or psychiatric abnormalities, and delayed speech and language acquisition that has material basis in heterozygous mutation in the SETD1A gene on chromosome 16p11.
Identifier: DOID:0070417
Synonyms: NEDSID
Parent terms: is a autosomal dominant intellectual developmental disorder; is a Facies; is a speech disorder
